Organism: Homo sapiens
Source: Harmonizome dataset HMDB Metabolites of Enzymes
Set type: metabolite
Association: protein-metabolite associations by manual literature curation
Measurement: association by literature curation

Genes (34):
- MOGAT1 (monoacylglycerol O-acyltransferase 1)
- APOE (apolipoprotein E)
- CPT2 (carnitine palmitoyltransferase 2)
- LIPE (lipase E, hormone sensitive type)
- DGAT1 (diacylglycerol O-acyltransferase 1)
- LIPA (lipase A, lysosomal acid type)
- CPT1B (carnitine palmitoyltransferase 1B)
- PNPLA3 (patatin like domain 3, 1-acylglycerol-3-phosphate O-acyltransferase)
- PNLIPRP1 (pancreatic lipase related protein 1)
- APOC3 (apolipoprotein C3)
- APOA1 (apolipoprotein A1)
- CD36 (CD36 molecule (CD36 blood group))
- CES1 (carboxylesterase 1)
- LPL (lipoprotein lipase)
- LIPF (lipase F, gastric type)
- APOA5 (apolipoprotein A5)
- CPT1A (carnitine palmitoyltransferase 1A)
- MGLL (monoglyceride lipase)
- MTTP (microsomal triglyceride transfer protein)
- PNPLA4 (patatin like domain 4, phospholipase and triacylglycerol lipase)
- P4HB (prolyl 4-hydroxylase subunit beta)
- APOB (apolipoprotein B)
- SLC27A1 (solute carrier family 27 member 1)
- MOGAT2 (monoacylglycerol O-acyltransferase 2)
- PNLIP (pancreatic lipase)
- DGAT2 (diacylglycerol O-acyltransferase 2)
- CEL (carboxyl ester lipase)
- PLB1 (phospholipase B1)
- LIPC (lipase C, hepatic type)
- APOA4 (apolipoprotein A4)
- CETP (cholesteryl ester transfer protein)
- PNLIPRP2 (pancreatic lipase related protein 2 (gene/pseudogene))
- MOGAT3 (monoacylglycerol O-acyltransferase 3)
- LIPG (lipase G, endothelial type)

Gene list: TG(20:4(8Z,11Z,14Z,17Z)/22:4(7Z,10Z,13Z,16Z)/22:5(7Z,10Z,13Z,16Z,19Z))
Link: http://www.hmdb.ca/metabolites/HMDB55643
